Structure: presumptive embryonic/larval central nervous system (part 2 of 2)
Species: Drosophila melanogaster
Database: Alliance of Genome Resources curated wild-type expression
Description: The sum of all the structures in the embryo that will develop into the embryonic/larval central nervous system.
Identifier: FBbt:00001056
Parent terms: is a presumptive embryonic/larval system; part of presumptive embryonic/larval nervous system
Child terms with annotated genes: embryonic brain (1322); embryonic stomatogastric nervous system (74); embryonic ventral nerve cord (147); embryonic gnathal neuromere (2)
Further genes annotated only to more specific terms: 1213

Genes expressed here, continued:
- comm: (embryonic stage 17, RNA in situ) PMID:8785048; (late extended germ band stage, RNA in situ) PMID:8785048; 18 more
- SoxN: (embryonic stage 12, RNA in situ) PMID:12183372
- thr: (extended germ band stage, RNA in situ) PMID:8305737; (embryonic stage, transcript expression) PMID:8270646
- ph-p (polyhomeotic proximal): (embryonic stage 14, RNA in situ) PMID:28305949; (embryonic stage 17, RNA in situ) PMID:28305949; 9 more
- Bgb: (embryonic stage 14, RNA in situ) PMID:11105900; (embryonic stage 14, RNA in situ) PMID:8622696; 4 more
- dap (dacapo): (embryonic stage 15, in situ reporter) PMID:28305845; (embryonic stage 15, RNA in situ) PMID:11850176; 19 more
- Galphaq (G protein alpha subunit q): (embryonic stage 13, immunohistochemistry) PMID:12040057; (embryonic stage 14, immunohistochemistry) PMID:12040057; 10 more
- RhoGAP100F: (embryonic stage 10, RNA in situ) PMID:20176924; (embryonic stage 14, RNA in situ) PMID:20176924
- Mnt: (embryonic stage 12, immunohistochemistry) PMID:16055719; (embryonic stage 16, RNA in situ) PMID:11404084; 15 more
- Snr1: (embryonic stage 17, western) PMID:7579694; (embryonic stage 13, western) PMID:7579694; 3 more
- wg (wingless): (embryonic stage, protein expression); (embryonic stage, transcript expression) PMID:16453776
- Ten-m (Tenascin major): (embryonic stage 13, RNA in situ) PMID:7514504; (embryonic stage 13, immunohistochemistry) PMID:7514504
- Con: (embryonic stage 13, RNA in situ) PMID:1363542; (dorsal closure stage, RNA in situ) PMID:1363542; 7 more
- galectin: (extended germ band stage, northern) PMID:11809773; (embryonic stage 10, northern) PMID:11809773; 11 more
- HmgD: (embryonic stage 10, RNA in situ) PMID:8018733; (embryonic stage 16, RNA in situ) PMID:8018733; 8 more
- otp: (embryonic stage 10, RNA in situ) PMID:33213520
- Ephrin: (embryonic stage 13, immunohistochemistry) PMID:12183373
- Cyp4g15: (embryonic stage 12, RNA in situ) PMID:19289821; (embryonic stage 10, RNA in situ) PMID:19289821; 5 more
- sna (snail): (embryonic stage 13, RNA in situ) PMID:8119127
- Ptp61F: (embryonic stage 14, RNA in situ) PMID:8663600
- 14-3-3zeta: (embryonic stage, RNA in situ) PMID:9159395; (embryonic stage, in situ reporter)
- Scr: (embryonic stage 17, RNA in situ) PMID:2450726; (embryonic stage 11, RNA in situ) PMID:2450726; 9 more
- ey: (embryonic stage, RNA in situ) PMID:7914031
- Gdh: (embryonic stage 15, RNA in situ) PMID:10992165; (embryonic stage 16, RNA in situ) PMID:10992165; 6 more
- dmt: (embryonic stage, in situ reporter) PMID:9409832; (embryonic stage 12, RNA in situ) PMID:11102367; 6 more
- RhoGEF64C: (embryonic stage, immunohistochemistry) PMID:11756465
- 18w: (embryonic stage, in situ reporter)
- RyR (Ryanodine receptor): (embryonic stage, RNA in situ) PMID:10811919
- alpha-Man-Ia: (embryonic stage 14, RNA in situ) PMID:7729592
- bic: (late embryonic stage, RNA in situ) PMID:10631177
- PlexA: (embryonic stage 14, RNA in situ) PMID:9875845; (embryonic stage 10, RNA in situ) PMID:9875845; 9 more
- hth (homothorax): (embryonic stage, in situ reporter) PMID:9463350; (embryonic stage, in situ reporter) PMID:9409832; 10 more
- unc-5: (embryonic stage 15, RNA in situ) PMID:11719202; (embryonic stage 13, RNA in situ) PMID:11719202; 3 more
- Cdk2: (embryonic stage, northern) PMID:2120045
- metro: (embryonic stage 13, RNA in situ) PMID:20427642; (embryonic stage 12, RNA in situ) PMID:20427642; 1 more
- Syt1: (embryonic stage 15, RNA in situ) PMID:8229205; (embryonic stage 13, RNA in situ) PMID:8229205; 3 more
- grn: (embryonic stage 14, RNA in situ) PMID:7559649; (embryonic stage 12, RNA in situ) PMID:7559649; 8 more
- Unc-76: (embryonic stage 15, immunohistochemistry) PMID:12925768; (embryonic stage 14, immunohistochemistry) PMID:12925768; 2 more
- dlp: (embryonic stage 16, protein expression) PMID:15043815; (embryonic stage 13, RNA in situ) PMID:11091094
- salr: (embryonic stage 14, immunohistochemistry) PMID:24173589; (embryonic stage 15, immunohistochemistry) PMID:24173589
- 14-3-3epsilon: (embryonic stage, immunohistochemistry) PMID:10330502
- dmGlut: (embryonic stage, in situ reporter)
- Thor (thor): (embryonic stage, northern) PMID:10811906; (embryonic stage, in situ reporter) PMID:8725239
- Dp: (embryonic stage, RNA in situ) PMID:8537434
- trx: (embryonic stage, RNA in situ) PMID:7958911; (embryonic stage, northern) PMID:7924996; 1 more
- sno: (embryonic stage, immunohistochemistry) PMID:9171377
- sim: (embryonic stage 16, in situ reporter) PMID:28306125
- CycA: (embryonic stage, protein expression) PMID:2564316
- Kr: (dorsal closure stage, immunohistochemistry) PMID:2114978; (embryonic stage 9, immunohistochemistry) PMID:2114978; 9 more
- Hem (HEM-protein): (embryonic stage, RNA in situ) PMID:15385157
- Rpt6: (embryonic stage 16, RNA in situ) PMID:9738875
- pim: (embryonic stage, northern) PMID:8548823
- maf-S: (embryonic stage 13, RNA in situ) PMID:10952900; (embryonic stage 11, RNA in situ) PMID:10952900; 6 more
- Nckx30C: (embryonic stage 13, RNA in situ) PMID:10545508
- H: (embryonic stage, transcript expression) PMID:1419850; (embryonic stage, RNA in situ) PMID:1419850
- unc-119: (embryonic stage 12, RNA in situ) PMID:10858820; (embryonic stage 11, RNA in situ) PMID:10858820; 3 more
- lap: (embryonic stage, RNA in situ) PMID:9883738
- SCAR: (embryonic stage 13, immunohistochemistry) PMID:11854309; (embryonic stage, RNA in situ) PMID:15385157
- hkb (huckebein): (gastrula stage, RNA in situ) PMID:8208294
- speck (speck): (embryonic stage, RNA in situ) PMID:8901578
- gcl: (embryonic stage, northern) PMID:1380406
- wun: (embryonic stage 12, RNA in situ) PMID:8985246
- Glt: (embryonic stage, immunohistochemistry) PMID:2108864
- fwe: (embryonic stage 14, RNA in situ) PMID:19737521; (embryonic stage 15, RNA in situ) PMID:19737521; 1 more
- E(spl)m8-HLH (Enhancer of split m8, helix-loop-helix): (embryonic stage, RNA in situ) PMID:8516287
- wit: (embryonic stage 11, RNA in situ) PMID:11856529; (embryonic stage 12, RNA in situ) PMID:11856529; 5 more
- Cdk1: (embryonic stage, northern) PMID:2120045
- Dgk (Diacyl glycerol kinase): (embryonic stage, RNA in situ) PMID:1321433
- Lrch: (embryonic stage 12, RNA in situ) PMID:20805893; (embryonic stage 13, RNA in situ) PMID:20805893
- mew: (embryonic stage, RNA in situ) PMID:8240969
- Mcm6: (embryonic stage 11, RNA in situ) PMID:10023044; (embryonic stage 12, RNA in situ) PMID:10023044
- tay: (embryonic stage 12, RNA in situ) PMID:24348264; (embryonic stage 7, RNA in situ) PMID:24348264; 10 more
- slp1: (embryonic stage, in situ reporter)
- l(2)07129: (embryonic stage, in situ reporter)
- PlexB: (embryonic stage 12, RNA in situ) PMID:9875845; (late extended germ band stage, RNA in situ) PMID:9875845; 9 more
- alphaTub67C: (embryonic stage, immunohistochemistry) PMID:1426627
- kek5: (embryonic stage, immunohistochemistry) PMID:19013143
- stg: (embryonic stage 16, in situ reporter) PMID:10101114; (embryonic stage 12, in situ reporter) PMID:10101114; 4 more
- Atg1: (embryonic stage 13, RNA in situ) PMID:19056884; (embryonic stage 11, RNA in situ) PMID:19056884; 5 more
- sif: (embryonic stage 14, RNA in situ) PMID:8999801
- chb: (embryonic stage 16, RNA in situ) PMID:15207236; (embryonic stage 14, RNA in situ) PMID:15207236; 4 more
- l(2)04884: (embryonic stage, in situ reporter)
- Moca-cyp: (embryonic stage 11, immunohistochemistry) PMID:12154086; (embryonic stage 10, immunohistochemistry) PMID:12154086; 10 more
- sd: (embryonic stage 11, immunohistochemistry) PMID:23389965; (late extended germ band stage, immunohistochemistry) PMID:23389965; 3 more
- Dr: (embryonic stage 16, northern) PMID:7556942; (embryonic stage 17, northern) PMID:7556942; 3 more
- Rac1: (embryonic stage, northern) PMID:7958857
- Liprin-alpha: (embryonic stage, RNA in situ) PMID:11931739
- Syt4: (embryonic stage, RNA in situ) PMID:10466723
- beat-Ia: (embryonic stage 12, RNA in situ) PMID:8978609; (dorsal closure stage, RNA in situ) PMID:8978609; 5 more
- Pc: (embryonic stage, immunohistochemistry) PMID:8095152; (embryonic stage, immunohistochemistry) PMID:1353445
- hb: (embryonic stage 17, RNA in situ); (dorsal closure stage, RNA in situ); 9 more
- Eph: (embryonic stage 13, RNA in situ) PMID:10356296; (embryonic stage 16, RNA in situ) PMID:10356296; 3 more
- Hey (Hairy/E(spl)-related with YRPW motif): (embryonic stage 10, RNA in situ) PMID:20040486; (embryonic stage 12, immunohistochemistry) PMID:20040486; 2 more
- stc: (embryonic stage 13, immunohistochemistry) PMID:8524296; (embryonic stage 17, immunohistochemistry) PMID:8524296; 3 more
- heca: (embryonic stage, RNA in situ) PMID:9531534
- X11L: (embryonic stage 14, RNA in situ) PMID:12068070
- Cdc42: (embryonic stage, northern) PMID:7958857
- RhoGEF2: (embryonic stage, in situ reporter)
- HDAC1: (embryonic stage, RNA in situ) PMID:18454196
- nSyb: (embryonic stage 13, RNA in situ) PMID:8229205; (embryonic stage 17, RNA in situ) PMID:8229205; 3 more
- pb: (embryonic stage, immunohistochemistry) PMID:2850265
- Nrt: (embryonic stage 12, RNA in situ) PMID:2100266; (embryonic stage 17, immunohistochemistry) PMID:2100266; 26 more
- cac: (embryonic stage, RNA in situ) PMID:8987815
- dpp: (embryonic stage, in situ reporter)
- run: (embryonic stage 15, immunohistochemistry) PMID:2249771; (embryonic stage 16, immunohistochemistry) PMID:2249771; 6 more
- trio: (embryonic stage 11, RNA in situ) PMID:10798396; (embryonic stage 12, RNA in situ) PMID:10798396; 7 more
- ewg: (embryonic stage, transcript expression) PMID:2496301; (embryonic stage, western) PMID:8388540
- Fur1: (embryonic stage, RNA in situ) PMID:8491178
- sbb: (embryonic stage 15, RNA in situ) PMID:17503969; (embryonic stage 15, RNA in situ) PMID:10880478; 14 more
- ms(3)98B: (embryonic stage, in situ reporter)
- unk: (embryonic stage 17, RNA in situ) PMID:1339381; (embryonic stage 14, RNA in situ) PMID:1339381; 3 more
- bif: (embryonic stage 16, immunohistochemistry) PMID:9271427; (embryonic stage 13, immunohistochemistry) PMID:9271427; 2 more
- lbl (ladybird late): (embryonic stage 14, RT-PCR) PMID:8099053; (embryonic stage 13, RT-PCR) PMID:8099053; 3 more
- east: (dorsal closure stage, transcript expression) PMID:1426631; (dorsal closure stage, RNA in situ) PMID:1426631; 20 more
- Fak: (embryonic stage 13, RNA in situ) PMID:10611323; (embryonic stage 15, protein expression) PMID:10611323; 6 more
- zip: (embryonic stage, RNA in situ) PMID:3402433
- l(3)12E7: (embryonic stage 13, in situ reporter) PMID:28305845; (embryonic stage 16, in situ reporter) PMID:28305845; 3 more
- B-H1: (embryonic stage, immunohistochemistry) PMID:1350558; (embryonic stage, RNA in situ) PMID:1350558
- Saf-B: (embryonic stage 10, RNA in situ) PMID:20422039; (embryonic stage 13, RNA in situ) PMID:20422039; 4 more
- Nlg2: (embryonic stage 15, RNA in situ) PMID:21228178; (embryonic stage 14, RNA in situ) PMID:21228178
- Ten-a: (embryonic stage 15, immunohistochemistry) PMID:12175511; (embryonic stage 16, immunohistochemistry) PMID:12175511; 5 more
- plx: (embryonic stage 17, RNA in situ) PMID:8654926; (embryonic stage 15, RNA in situ) PMID:8654926; 6 more
- E(spl)m6-BFM: (embryonic stage, RNA in situ) PMID:10072784
- dock: (embryonic stage, in situ reporter)
- Act5C: (embryonic stage, transcript expression) PMID:2492241
- vvl: (embryonic stage 10, RNA in situ) PMID:1680380; (embryonic stage 11, RNA in situ) PMID:1680380
- abd-A: (embryonic stage 15, in situ reporter) PMID:7600985; (embryonic stage 11, in situ reporter) PMID:1979031; 2 more
- Ank2: (embryonic stage 15, immunohistochemistry) PMID:12056839; (embryonic stage 14, immunohistochemistry) PMID:12056839; 5 more
- acj6: (embryonic stage, transcript expression) PMID:1673230
- Cam: (embryonic stage 15, RNA in situ) PMID:1280154; (embryonic stage 14, RNA in situ) PMID:1280154
- NKCC: (late extended germ band stage, RNA in situ) PMID:19828839; (embryonic stage 10, RNA in situ) PMID:19828839; 5 more
- Cyfip: (embryonic stage, RNA in situ) PMID:15385157
- l(2)10481: (embryonic stage, in situ reporter)
- sei (seizure): (embryonic stage, northern) PMID:8994042
- pdm2: (embryonic stage, RNA in situ) PMID:1496003; (embryonic stage 13, RNA in situ) PMID:1685891; 2 more
- esg: (embryonic stage, in situ reporter)
- homer: (embryonic stage 12, RNA in situ) PMID:11784787; (embryonic stage 16, RNA in situ) PMID:11784787; 5 more
- Rop: (embryonic stage, immunohistochemistry) PMID:7917291
- Appl: (embryonic stage, protein expression) PMID:2125311; (embryonic stage, immunohistochemistry) PMID:2125311; 1 more
- Rab3: (embryonic stage 16, northern) PMID:8229205; (embryonic stage 17, northern) PMID:8229205; 3 more
- mirr: (embryonic stage 10, in situ reporter)
- Med: (embryonic stage 15, RNA in situ) PMID:9502724; (embryonic stage 16, RNA in situ) PMID:9502724; 2 more
- Ubx: (embryonic stage 14, in situ reporter) PMID:1680676; (embryonic stage 14, in situ reporter) PMID:1680046; 10 more
- Trf: (embryonic stage, RNA in situ) PMID:8429912
- Taldo: (embryonic stage 12, RNA in situ) PMID:12459274
- axo (axotactin): (embryonic stage 15, RNA in situ) PMID:10037607; (embryonic stage 17, RNA in situ) PMID:10037607; 3 more
- Doa: (embryonic stage 16, immunohistochemistry) PMID:11014821; (embryonic stage 14, immunohistochemistry) PMID:11014821; 3 more
- kuz: (embryonic stage 15, RNA in situ) PMID:8917574
- bsk: (embryonic stage 14, RNA in situ) PMID:8946916; (embryonic stage 9, RNA in situ) PMID:8946916; 13 more
- Baldspot: (embryonic stage 13, RNA in situ) PMID:17666430; (embryonic stage 14, RNA in situ) PMID:17666430; 1 more
- HLH4C: (embryonic stage 17, northern) PMID:8297794; (embryonic stage 16, northern) PMID:8297794; 5 more
- vg: (embryonic stage 12, RNA in situ) PMID:1752439; (embryonic stage 13, transcript expression) PMID:1752439; 12 more
- gbb: (embryonic stage 16, protein expression) PMID:12873382; (embryonic stage 15, RNA in situ) PMID:12873382; 4 more
- tgo: (embryonic stage 14, RNA in situ) PMID:9374395
- l(2)03105: (embryonic stage, in situ reporter)
- Abd-B: (embryonic stage 13, immunohistochemistry) PMID:2575066; (embryonic stage 12, immunohistochemistry) PMID:2575066; 3 more
- Mcm7: (embryonic stage 12, RNA in situ) PMID:10023044; (embryonic stage 11, RNA in situ) PMID:10023044
- Nrx-1: (embryonic stage 9, RNA in situ) PMID:17498701; (embryonic stage 11, RNA in situ) PMID:17498701; 5 more
- lab: (embryonic stage, immunohistochemistry) PMID:2566560
- slou: (embryonic stage 14, immunohistochemistry) PMID:8049469; (embryonic stage, immunohistochemistry) PMID:1980118
- ball: (embryonic stage 11, RNA in situ) PMID:25190057; (embryonic stage 13, immunohistochemistry) PMID:25190057
- mu2: (embryonic stage, northern) PMID:10388821
- fz2: (embryonic stage 16, RNA in situ) PMID:8717036; (embryonic stage 12, RNA in situ) PMID:8717036; 20 more
- Abl: (embryonic stage, protein expression) PMID:2175256; (embryonic stage, immunohistochemistry) PMID:11756472
- Pitslre: (embryonic stage 14, RNA in situ) PMID:8930898
- Ama: (embryonic stage 14, immunohistochemistry) PMID:3141062; (embryonic stage 10, immunohistochemistry) PMID:3141062; 8 more
- Ubc7: (embryonic stage 15, immunohistochemistry) PMID:10880487; (embryonic stage 15, RNA in situ) PMID:10880487; 4 more
- Alh: (embryonic stage 14, RNA in situ) PMID:11165485; (embryonic stage 12, RNA in situ) PMID:11165485; 9 more
- robo3: (embryonic stage 13, immunohistochemistry) PMID:14651924; (embryonic stage 15, immunohistochemistry) PMID:14651924; 1 more
- l(2)00297: (embryonic stage, in situ reporter)
- anon-47Aa: (embryonic stage 16, in situ reporter) PMID:28305845; (embryonic stage 14, in situ reporter) PMID:28305845; 3 more
- apt: (embryonic stage 14, immunohistochemistry) PMID:9384592; (embryonic stage 17, immunohistochemistry) PMID:9384592; 10 more
- Ncc69: (embryonic stage 12, RNA in situ) PMID:19828839; (embryonic stage 11, RNA in situ) PMID:19828839; 4 more
- CG2224: (embryonic stage, RNA in situ) PMID:15304339
- Eip63E: (embryonic stage, northern) PMID:8930898
- ems (empty spiracles): (embryonic stage 13, RNA in situ) PMID:1376248
- raw: (embryonic stage 13, northern) PMID:10518507; (embryonic stage 16, northern) PMID:10518507; 3 more
